Relations of Homo sapiens FHAD1 in curated interaction databases, through Pathway Commons

FHAD1 interacts with EPHA3 (IntAct/BioGRID) [PMID 35384245]; GBA1 (BioGRID) [PMID 34644545]; H2BC18 (IntAct/BioGRID) [PMID 30021884]; H2BC9 (IntAct/BioGRID) [PMID 30021884]; KIF14 (BioGRID) [PMID 31586073]; KLF8 (IntAct/BioGRID) [PMID 35140242]; NEFM (BioGRID) [PMID 35271311]; RAC2 (BioGRID) [PMID 31871319]; TP53 (BioGRID) [PMID 32807901].